Cilazapril Metabolism Pathway
Rattus norvegicus, SMPDB, Enrichment Map gene sets

Identifier: SMP0000592
Note: members projected from human orthologs

Genes (1):
Ace
